Bifidobacterium pseudolongum: curated Gene Ontology annotations
Source: UniProt-GOA
Evidence codes: IDA direct assay

choloylglycine hydrolase activity (molecular function, GO:0045302)
- I3QNT7 (Choloylglycine hydrolase/NAAA C-terminal domain-containing protein): enables, IDA PMID:25470405
